GO term: phosphatidylinositol-3,5-bisphosphate phosphatase activity
Species: Xenopus tropicalis
Database: Gene Ontology annotations
Description: Catalysis of the reaction: 1-phosphatidyl-1D-myo-inositol 3,5-bisphosphate + H2O = 1-phosphatidyl-1D-myo-inositol phosphate + phosphate.
Identifier: GO:0106018
Parent terms: is a phosphatidylinositol bisphosphate phosphatase activity
Child terms with annotated genes: phosphatidylinositol-3,5-bisphosphate 5-phosphatase activity (1); phosphatidylinositol-3,5-bisphosphate 3-phosphatase activity (5)
Aspect: molecular function
Evidence codes: IBA biological aspect of ancestor

Genes annotated directly (2):
- mtmr6 (myotubularin related protein 6): enables, IBA
- mtmr7 (myotubularin related protein 7): enables, IBA

Further genes annotated to more specific terms (6):
- fig4 (FIG4 phosphoinositide 5-phosphatase)
- mtm1 (myotubularin 1)
- mtmr1 (myotubularin related protein 1)
- mtmr2 (myotubularin related protein 2)
- mtmr3 (myotubularin related protein 3)
- mtmr4 (myotubularin related protein 4)
